# Tandem of pore domain in a weak inwardly rectifying K+ channels (TWIK)

Organism: Rattus norvegicus
Source: Reactome, Enrichment Map gene sets
Note: members projected from human orthologs

Genes (3):
- Kcnk7 (potassium two pore domain channel subfamily K member 7)
- Kcnk6 (potassium two pore domain channel subfamily K member 6)
- Kcnk1 (potassium two pore domain channel subfamily K member 1)

Identifier: R-RNO-1299308.1
